# cholinesterase activity

Organism: Homo sapiens
Source: Gene Ontology annotations
Aspect: molecular function
Evidence codes: IDA direct assay; IEA electronic annotation; TAS traceable author statement

Catalysis of the reaction: an acylcholine + H2O = choline + a carboxylic acid anion.

Genes annotated directly (2):
- ACHE (acetylcholinesterase (Yt blood group)): enables, IDA PMID:1517212; IEA
- BCHE (butyrylcholinesterase): enables, IDA PMID:19452557; TAS PMID:2339692; IEA

Identifier: GO:0004104
Parent terms: is a carboxylic ester hydrolase activity
Child terms with annotated genes: acetylcholinesterase activity (2)
